keratan sulfotransferase activity
Sus scrofa, Gene Ontology annotations

Catalysis of the reaction: 3'-phosphoadenosine 5'-phosphosulfate + keratan = adenosine 3',5'-bisphosphate + keratan 6'-sulfate.

Identifier: GO:0045130
Synonyms: keratan sulfate Gal-6-sulfotransferase activity; keratan sulphotransferase activity
Parent terms: is a proteoglycan sulfotransferase activity
Aspect: molecular function
Evidence codes: IBA biological aspect of ancestor; IEA electronic annotation

Genes annotated directly (3):
- CHST1 (carbohydrate sulfotransferase 1): enables, IBA; IEA
- CHST3 (carbohydrate sulfotransferase 3): enables, IEA
- LOC100522551: enables, IBA
